Set: TEMPORAL LOBE
Species: Homo sapiens
Database: Enrichr library TISSUES Experimental 2025
Set type: genes or proteins expressed in a tissue or cell type
Resource: https://tissues.jensenlab.org/Search

Genes (1377):
AAAS, ABAT, ABCA10, ABCA2, ABCA9, ABCF1, ABCG5, ABHD14A-ACY1, ABHD17A, ABHD2, ABI1, ABI2, ABL2, ACAD9, ACAP3, ACBD6, ACO2, ACTL6A, ACTL8, ACTR10, ACTR1B, ACVRL1, ADAMTS20, ADCY4, ADCYAP1R1,
ADGRB1, ADGRB2, ADGRF4, ADGRG1, ADGRG3, ADGRG5, ADGRG7, ADH6, AFAP1L1, AGAP3, AGBL2, AGMO, AGO1, AGPAT1, AGPAT4, AIF1L, AIMP2, AKAP6, AKAP7, AKT1S1, ALDH1L2, ALDH2, ALDOC, ALKBH5, ALLC,
ALOX5, AMDHD1, AMH, AMOT, ANGPTL1, ANKH, ANKLE1, ANKRD30A, ANKRD33B, ANKRD36, ANKRD36C, ANKRD39, ANO7, ANP32B, ANXA2R, AOX1, AP1G1, AP2M1, AP2S1, AP3D1, APBA1, APMAP, APOBEC3A_B, APOD, APP,
ARB2A, AREL1, ARF3, ARGLU1, ARHGEF9, ARNT2, ARPC5, ARPP19, ARRB2, ARRDC3, ARSD, ARV1, ARX, ASH1L, ASIC1, ASIC2, ASTL, ASTN1, ATCAY, ATL1, ATP1A3, ATP1A4, ATP2A2, ATP5F1A, ATP5F1C,
ATP5F1D, ATP5F1E, ATP5MC1, ATP5MC3, ATP5ME, ATP5MF, ATP5MG, ATP5MK, ATP5PD, ATP5PF, ATP5PO, ATP6AP2, ATP6V0C, ATP6V0E2, ATP6V1B2, ATP6V1E1, ATP6V1G2, ATP6V1H, ATP7A, ATP8B1, ATRIP, AURKA, AXL, B3GALT6, B4GALNT1,
B4GALT2, BAHCC1, BASP1, BATF2, BBS2, BCAP29, BCL9L, BCLAF3, BDNF, BEX3, BEX4, BEX5, BHLHE41, BICC1, BIRC7, BLCAP, BLM, BMAL2, BMF, BPGM, BPHL, BPIFB6, BPNT2, BRF2, BRSK2,
BSX, BTBD6, BUD13, BYSL, C1GALT1C1, C4B, CA13, CA2, CABP5, CACNG1, CACNG3, CACNG7, CADM3, CALHM3, CALHM6, CALM2, CALM3, CALML3, CAMK2N1, CAMK2N2, CAMSAP3, CANX, CAP1, CAPN6, CAPNS1,
CARD14, CATSPERG, CATSPERQ, CBLL1, CBLL2, CBLN2, CCAR2, CCDC102A, CCDC12, CCDC124, CCDC159, CCDC175, CCDC185, CCDC40, CCDC42, CCDC47, CCDC51, CCDC69, CCDC85B, CCDC88C, CCKAR, CCNK, CCNT2, CCSAP, CCT3,
CD200, CD59, CD63, CD81, CD99, CDC25C, CDC37, CDC42BPB, CDCA3, CDCA7, CDK15, CDK5R1, CDK9, CDKN1C, CDT1, CELF1, CELF2, CELF5, CENPU, CEP72, CEP76, CES3, CES5A, CFL2, CHI3L2,
CHN1, CHST1, CIAO1, CINP, CIPC, CIRBP, CLASP2, CLCN6, CLEC3A, CLIP4, CLN5, CLPTM1, CLTA, CLYBL, CMTM1, CMTM2, CNBP, CNNM2, CNNM4, CNOT11, CNTF, CNTN1, CNTNAP1, COL23A1, COLEC10,
COLEC12, COPS7B, CORO1A, CORO1C, COX18, COX4I1, COX5A, COX6B1, COX7A2, COX7A2L, COX7B, COXFA4, CPE, CPEB2, CPLX2, CPNE7, CPSF6, CPSF7, CPT1C, CPXM1, CRADD, CREG2, CRELD1, CRIPT, CRKL,
CS, CSNK2B, CSRNP3, CSTF2T, CT83, CTSV, CUTA, CXCL1, CYBRD1, CYP2W1, DAB2IP, DBH, DBNDD2, DCLK1, DCTN2, DCTN3, DDAH1, DDC, DDIT4L, DDR1, DDX23, DDX39B, DEFB125, DENND1A, DENND2C,
DEPDC7, DGAT2, DGCR6L, DGKI, DIS3L, DLK2, DLX1, DMTN, DNAJB5, DNAJC1, DNAJC13, DNAJC16, DNAJC18, DNAJC25, DNASE1L1, DNASE1L3, DNER, DNM3, DOCK4, DPPA2, DPY19L3, DPYSL2, DRC7, DRC9, DROSHA,
DSCC1, DSTN, DTWD2, DUSP10, DYNC1LI2, DYNLL1, DYNLL2, DYNLRB2, DYNLT2B, EDA, EDF1, EFCAB10, EFCAB6, EFHD2, EFNA4, EFNA5, EGLN3, EHD3, EHMT2, EIF1, EIF1B, EIF3CL, EIF3K, EIF4A2, EIF5A2,
ELAVL1, ELFN2, ELOB, EMC4, EME1, EML6, EMX1, EN1, ENDOG, ENSA, EPB41L3, EPC2, EPDR1, EPHA1, EPHA5, EPHB2, EPHB6, EPHX1, EPM2AIP1, EPN1, EPS15L1, ERBIN, ERH, ERP29, ESR2,
ETV4, EVC2, EVI2A, EXO5, EXOSC2, EXOSC6, EYA2, FAM107A, FAM133A, FAM13C, FAM171A2, FAM180A, FAM186A, FAM227A, FAM3C, FAM78B, FAM9A, FANCE, FARSA, FBXL5, FBXO2, FBXO46, FBXW5, FCRL3, FDFT1,
FES, FFAR4, FGD6, FGF17, FGFR1OP2, FGFR3, FKBP14, FKBP3, FLOT1, FLT3, FLYWCH2, FMNL1, FMNL2, FNDC1, FNDC3B, FOXD3, FOXG1, FRMD4A, FRRS1L, FRS3, FSD1, FST, FTL, FUNDC1, FUS,
FUT4, FXYD7, FZD9, G3BP2, GABARAP, GABBR1, GABRA4, GABRA5, GABRB3, GABRG2, GABRG3, GALNT15, GAP43, GARIN6, GARS1, GAS7, GATA4, GBA1, GBX2, GCC2, GCDH, GCNT7, GDE1, GDF6, GET1,
GFAP, GFI1, GGACT, GHDC, GIMAP1-GIMAP5, GIMAP2, GINS4, GJA1, GJA10, GJC3, GJD4, GLI2, GLO1, GLT6D1, GLTP, GLYATL3, GLYCTK, GLYR1, GM2A, GMDS, GMFB, GMFG, GNG3, GNG7, GNPTG,
GOLIM4, GOLT1A, GPAA1, GPAT3, GPATCH2, GPC4, GPM6A, GPR137, GPR150, GPR161, GPR19, GPR37, GPR75, GPRASP1, GPRASP2, GPS2, GRIN2A, GRM3, GSTO1, GTF2E1, GTF2I, GVQW3, H1-2, H1-4, H2AC1,
H2AC11, H2AC14, H2AC19, H2AC20, H2AC6, H2AC7, H2AP, H3-3B, H3-4, H3-5, H3C7, HACD3, HASPIN, HAUS8, HBA2, HCN1, HCN2, HDGF, HDGFL2, HDGFL3, HECW1, HELZ, HHIP, HIGD1A, HLA-B,
HLA-C, HLA-G, HLX, HMGB1, HNRNPA1, HNRNPA2B1, HNRNPAB, HNRNPD, HNRNPH2, HNRNPK, HOOK3, HOXA7, HOXD1, HOXD11, HPCA, HPCAL4, HRH3, HS3ST1, HSP90AA1, HSP90B1, HSPA1A, HSPA1B, HSPA5, HTATSF1, HTR1D,
HTR1E, HYLS1, IARS1, ICAM3, ICOSLG, IDS, IFI27L2, IFNB1, IFT22, IGDCC4, IGF2BP3, IGFLR1, IKZF5, IL12RB2, IL13, IL18R1, IL1RAPL1, IL36R, ILF2, ING4, INO80B, INPP5F, IPO4, IRS1, IRS4,
ITCH, ITGAM, ITM2B, ITM2C, JADE2, JADE3, JAM3, JMJD8, JPH4, KANK2, KANK4, KASH5, KAT7, KAZALD1, KCNA2, KCNA5, KCNIP2, KCNJ12, KCNJ3, KCNJ6, KCNJ9, KCNMB4, KCNQ2, KCTD1, KCTD12,
KCTD2, KDM3B, KDM4E, KDM7A, KIAA0232, KIAA0586, KIF1A, KIF23, KIF6, KLF3, KLHDC8B, KLHL2, KLHL20, KLHL25, KLHL30, KLHL36, KMT2C, KMT2E, KMT5C, KRI1, KRT37, KRT71, KRTAP2-2, KRTCAP2, KSR1,
LACTB2, LBX1, LCE3D, LCE3E, LCT, LDOC1, LEKR1, LENG8, LGI3, LHFPL6, LIMD2, LIN28A, LINGO1, LIPN, LIPT2, LKAAEAR1, LMBRD2, LMNB1, LMTK2, LNPK, LOC100288966, LRPAP1, LRRC4, LRRC43, LRRC46,
LRRC4B, LRRC70, LRRC73, LRRC75B, LRRC9, LRRTM4, LSM11, LTB4R2, LTBP3, LY6H, MAGEA11, MAGED1, MAGED4B, MAGEH1, MAP1B, MAP1LC3A, MAP3K19, MAP3K8, MAP6, MAP7, MAP7D1, MAPK4, MAPT, MARCHF10, MARCHF2,
MARCKS, MATCAP2, MB21D2, MBOAT7, MCMDC2, MCTP2, MCU, MDH2, MDM2, MEIS3, MEOX1, MGAT5B, MICAL3, MICALL1, MLF2, MLIP, MLLT1, MMD, MOBP, MORC3, MORF4L2, MORN1, MPEG1, MPG, MRE11,
MRFAP1L1, MRPL34, MRPL41, MRPL46, MRPS21, MRPS24, MRTFB, MS4A12, MSMP, MSRB3, MSX1, MSX2, MT1A, MT1H, MT2A, MT3, MTA2, MTCH1, MTCL3, MTG2, MYB, MYBBP1A, MYEOV, MYL12A, MYL12B,
MYL6, MYL6B, MYO19, MYOZ1, MYPOP, MZF1, NAA35, NAA38, NAALAD2, NABP2, NACA, NANP, NAPB, NAXE, NBPF3, NCAN, NCKAP1, NCOA4, NDRG1, NDUFA11, NDUFA12, NDUFA13, NDUFA3, NDUFA5, NDUFAB1,
NDUFB10, NDUFB11, NDUFB4, NDUFB5, NDUFB6, NDUFC1, NDUFS2, NDUFS5, NEDD4L, NELFCD, NELFE, NEURL1B, NEUROG2, NFAT5, NFIX, NHEJ1, NIBAN2, NKIRAS1, NKX6-2, NLGN2, NLGN3, NLRP1, NLRP12, NLRP2, NMBR,
NME2, NMNAT1, NMNAT2, NNAT, NNT, NOL11, NONO, NOP53, NOP58, NOXO1, NPC1, NPM1, NPM3, NPSR1, NPTN, NPTX1, NPTXR, NR1H2, NR4A1, NR5A2, NRGN, NRN1, NSG1, NSG2, NSMCE3,
NSMF, NTRK2, NUCKS1, NUDC, NUMA1, NUP210L, NUP62CL, OAS2, OAT, OAZ1, OAZ3, OBI1, OBP2A, OCIAD1, OLA1, OLFM1, OLFM2, OMG, OR1K1, OR2D3, OR2K2, OR4C3, OR4K15, OR52E2, OR56B4,
OTOP1, OTUD1, OVOL3, P2RX1, P3H2, P4HTM, PABPC1L2A, PACSIN1, PAFAH1B1, PALB2, PAQR6, PAQR8, PARP12, PARPBP, PCBD1, PCDH18, PCDH9, PCDHB13, PCDHB3, PCDHB6, PCDHB7, PCNX1, PCNX3, PCSK4, PDCD2,
PDE3B, PDK4, PDS5B, PDZD9, PEAK3, PEBP1, PECR, PEG10, PEG3, PEX10, PEX19, PFKM, PFKP, PGBD5, PGK1, PHF12, PHF2, PHF5A, PHLDA2, PHYHIP, PI4K2B, PI4KA, PIAS2, PIDD1, PIF1,
PIGL, PIK3R2, PIP4P2, PITPNB, PITPNM3, PJVK, PLA2G2A, PLA2G4D, PLAC9, PLCB1, PLCG2, PLEKHA7, PLEKHB1, PLEKHB2, PLEKHG4, PLEKHH1, PLPP4, PLPPR5, PLSCR5, PMFBP1, PMP2, PNMA1, PNMA8A, PNMA8B, PNPLA6,
PNRC2, POTEB3, POTEC, POTEG, POTEH, PPDPF, PPP1R13L, PPP2CA, PPP2CB, PPP2R1A, PPP3CB, PPT1, PQBP1, PRC1, PRDM5, PRDM8, PRDX1, PRDX2, PRG2, PRICKLE3, PRKAA2, PRKACG, PRKDC, PRMT8, PRR18,
PRRT2, PSG11, PSMD4, PSMD8, PSME3, PTDSS1, PTF1A, PTGIR, PTN, PTPN2, PTPRS, PURG, PXK, PYGM, QDPR, QKI, RAB12, RAB27B, RAB39B, RAB40B, RAB43, RAB7A, RABGAP1, RAD21, RAD23B,
RAD51B, RAET1E, RAMAC, RAN, RASL10B, RASL11A, RBFOX2, RBM19, RBM39, RBM44, RBM45, RBMX, RBMXL1, RCAN2, RCCD1, RDH14, REP15, RFC3, RFESD, RFPL1, RFPL2, RFPL3, RGMB, RGS4, RHOB,
RHOBTB1, RHOBTB2, RHOD, RHOG, RHPN2, RIMS3, RING1, RIPPLY3, RNASE11, RNF103-CHMP3, RNF121, RNF123, RNF41, RNF43, RNPS1, ROCK2, RP9, RPAP1, RPL13A, RPL18, RPL19, RPL23, RPL23A, RPL26, RPL27,
RPL28, RPL29, RPL3, RPL30, RPL31, RPL35, RPL35A, RPL36A, RPL36AL, RPL37, RPL37A, RPL39, RPL5, RPL6, RPL7, RPL9, RPP21, RPRM, RPS14, RPS16, RPS18, RPS2, RPS21, RPS25, RPS27,
RPS28, RPS3, RPS3A, RPS7, RPSA, RRAGA, RRAGB, RRP15, RSPH10B, RTL4, RTN3, RTN4, RTP5, RUNDC3A, RYR3, S100A13, S1PR1, SAMD1, SAMD15, SAMD4B, SAP130, SARAF, SAYSD1, SCARF1, SCCPDH,
SCD5, SCGB2B2, SCN1B, SCN8A, SCN9A, SCOC, SEC11C, SEC61B, SELENOF, SELENOW, SELPLG, SEMA4G, SENP1, SEPTIN2, SERF1A, SERF2, SERINC3, SERP1, SERPINE2, SESN2, SET, SETDB2, SF3B4, SFTPA2, SFXN1,
SGCB, SGO1, SGTA, SH2B1, SH2B3, SH2D3A, SH2D7, SHANK1, SHC2, SHTN1, SIRT2, SKOR1, SKP1, SLAIN2, SLBP, SLC10A4, SLC12A5, SLC17A7, SLC20A2, SLC25A13, SLC25A17, SLC25A18, SLC25A22, SLC25A46, SLC26A4,
SLC27A3, SLC29A4, SLC30A9, SLC35A4, SLC35B2, SLC35E2B, SLC35F6, SLC36A4, SLC39A10, SLC39A14, SLC3A1, SLC41A3, SLC44A2, SLC4A8, SLC4A9, SLC5A9, SLC60A1, SLC6A1, SLC6A20, SLC71A1, SLX9, SMAGP, SMARCAD1, SMARCD3, SMG7,
SMN2, SMPD1, SNAI1, SNAPC2, SNORC, SNURF, SNX18, SOCS2, SOD1, SORT1, SOWAHA, SOWAHC, SOX3, SOX4, SPAG5, SPARCL1, SPDL1, SPDYE3, SPECC1, SPECC1L, SPIN2A, SPRYD7, SPSB1, SPX, SRCAP,
SRI, SRP14, SRP9, SRSF1, SRSF11, SRSF9, SSBP3, SSC5D, SSMEM1, SSNA1, SSTR2, SSTR3, SSTR4, STARD3, STC2, STMN2, STX1B, STXBP5L, SUOX, SUPT3H, SUPT4H1, SURF4, SVIL, SVOPL, SWI5,
SWSAP1, SYNC, SYNDIG1, SYNGR1, SYNGR2, SYS1, SYT4, SYT6, TAF9B, TAGLN3, TANC2, TAOK2, TAS1R1, TAX1BP1, TBC1D13, TBC1D24, TBL3, TBR1, TBX3, TCEA3, TCEAL4, TCEAL7, TCTN1, TDG, TECPR2,
TEF, TEX35, TFPT, TGFA, TGOLN2, THBS3, THOC1, THRAP3, THRSP, THUMPD2, TIGD6, TIMM29, TIMM50, TKT, TLE5, TLR9, TM6SF1, TM7SF2, TM9SF2, TMC3, TMED10, TMED4, TMEM121B, TMEM127, TMEM130,
TMEM14C, TMEM169, TMEM178A, TMEM181, TMEM205, TMEM229B, TMEM231, TMEM234, TMEM31, TMEM35B, TMEM42, TMEM47, TMEM54, TMEM59, TMEM9, TMSB10, TMSB4X, TNFRSF11A, TNFSF18, TNK1, TNR, TNRC6C, TOM1L2, TOMM20, TOMM7,
TOP1MT, TP53INP2, TPI1, TPM2, TPT1, TRABD, TRAP1, TRAPPC10, TRIM37, TRIM9, TRIML1, TRIR, TRMT61B, TRPM1, TRPM6, TRPV4, TSC22D1, TSNAXIP1, TSPAN3, TTL, TTR, TTYH1, TTYH2, TTYH3, TUFT1,
TULP4, TUSC1, TXNDC8, TXNL4A, UBE2D3, UBE2E1, UBL3, UBL5, UBQLN2, UBQLN4, UBTD2, UBXN7, UCHL1, UHMK1, ULK1, UNC5A, UPF1, UQCR10, UQCRB, UQCRC1, UQCRFS1, URI1, USF2, USP6NL, UTP11,
UTP3, UTS2, UTS2B, VAMP2, VAT1, VAV1, VPS13D, VPS35L, VPS52, VSNL1, VWA2, WASF1, WASHC5, WBP2, WDR35, WDR37, WDR4, WDR82, WIPF3, WNT3A, WNT7B, XKR9, XRCC4, XRCC6, YIPF5,
YIPF7, YPEL2, YPEL3, YPEL4, YWHAZ, ZBTB18, ZBTB47, ZBTB49, ZC3H18, ZER1, ZFP91, ZFR, ZIC3, ZKSCAN1, ZKSCAN2, ZKSCAN8, ZNF106, ZNF132, ZNF18, ZNF233, ZNF28, ZNF280C, ZNF358, ZNF365, ZNF396,
ZNF512, ZNF540, ZNF544, ZNF559, ZNF581, ZNF593, ZNF599, ZNF614, ZNF623, ZNF660, ZNF682, ZNF683, ZNF783, ZNF786, ZNF80, ZNF81, ZNF844, ZNF91, ZNRD2, ZRANB3, ZRSR2, ZSCAN16, ZSCAN18, ZSCAN2, ZSCAN20,
ZSCAN30, ZYG11B
